Organism: Homo sapiens
Source: Harmonizome dataset GO Cellular Component Annotations 2015
Set type: cellular component

Genes (59):
NOAZFP, RAD21, WAPL, INCENP, CENPB, SGO2, PPP2R5A, OIP5, CBX3, DNMT3A, SMC1A, SMC3, STAG3, SS18L1, NGDN, PDS5A, PPP2CA, TNKS, HELLS, PPP2R1A, KIF2C, NDC80, CENPT, STAG1, KMT5C,
CENPQ, CENPW, CENPF, SGO1, CBX1, CENPA, CENPC, CENPE, SUV39H1, CEBPB, MKI67, DAXX, AURKB, NUF2, PPP2CB, DSCC1, HJURP, SMC1B, CENPP, BIRC5, AURKA, KMT5B, CENPL, PDS5B, CDCA5,
AURKC, PPP2R5C, MIS18A, WDHD1, MIS18BP1, STAG2, CTCF, CDCA8, SUV39H2

Gene list: chromosome, centromeric region
The region of a chromosome that includes the centromeric DNA and associated proteins. In monocentric chromosomes, this region corresponds to a single area of the chromosome, whereas in holocentric chromosomes, it is evenly distributed along the chromosome. (Gene Ontology, GO_0000775)
Link: http://amigo.geneontology.org/amigo/term/GO:0000775
